GO term: protein localization to phagophore assembly site
Species: Dictyostelium discoideum
Database: Gene Ontology annotations
Description: Any process in which a protein is transported to, or maintained at, the phagophore assembly site (PAS).
Identifier: GO:0034497
Synonyms: protein localisation to phagophore assembly site; protein localization to PAS
Parent terms: is a intracellular protein localization; part of autophagosome assembly
Aspect: biological process
Evidence codes: IBA biological aspect of ancestor

Genes annotated directly: involved in, IBA (5):
DDB_G0278627, atg18, atg9, wdr45l, DDB_G0269162
